congenital dyserythropoietic anemia
Homo sapiens, Harmonizome dataset DISEASES Text-mining Gene-Disease Association Evidence Scores

A congenital hemolytic anemia characterized by ineffective erythropoiesis, and resulting from a decrease in the number of red blood cells (RBCs) in the body and a less than normal quantity of hemoglobin in the blood. (Human Disease Ontology, DOID_1338)

Set type: disease
Association: gene-disease associations from automated text-mining of biomedical literature
Measurement: association by text-mining

Genes (59):
SEC23B, CDAN1, MAN2A1, SEC23A, CDIN1, SEC24B, KLF1, GATA1, SLC26A8, SEC13, CATSPER2, MCFD2, SLC26A7, EPB41, HJV, KIF23, STRCP1, STRC, PATJ, HAMP, LPIN2, PIGA, B4GALT6, SLC4A1, KRT84,
QPCT, AQP1, AICDA, GDF15, LMAN1, HEPH, HFE, MAN1B1, PMM2, G6PD, CD55, TFRC, PKLR, MVK, CD59, RPN2, HBA1, HBA2, FTL, FTH1, GYPE, CD44, CD47, P4HB, TFR2,
ITGA2, IFNA2, SLC35A2, HP, HPR, CD58, ITCH, PLAGL2, HBG2
